Organism: Macaca mulatta
Source: Gene Ontology annotations
Aspect: molecular function
Evidence codes: IBA biological aspect of ancestor; IEA electronic annotation

Genes annotated directly (1):
- PRXL2A (peroxiredoxin like 2A): enables, IBA; IEA

Genes annotated directly: enables, IEA (14):
A0A5F8AKU6, APOA4, APOE, APOM, CAT, CYGB, FABP1, PRDX1, PRDX2, PRDX3, PRDX4, PRDX6, TP53INP1, UBIAD1

Further genes annotated to more specific terms (47):
MGST3 F6UJ19 PXDN PTGS2 GPX4 TXNRD3 DUOX1 PTGS1 LTC4S GSTO2 GSR SELENOT GPX6 SESN2 GSTM4 GPX3 CLIC1 SOD2 MPO LPO GPX7 GSTK1 PXDNL MGST2 ALOX5AP
TXNRD1 GPX8 CLIC2 PRDX5 SRXN1 MB GPX1 DUOX2 SOD1 TPO PTGES CP MGST1 SOD3 GSTP1 PARK7 GPX2 NXN GPX5 EPX GSTO1 TXNRD2

GO term: antioxidant activity
Inhibition of the reactions brought about by dioxygen (O2) or peroxides. Usually the antioxidant is effective because it can itself be more easily oxidized than the substance protected. The term is often applied to components that can trap free radicals, thereby breaking the chain reaction that normally leads to extensive biological damage.
Identifier: GO:0016209
Parent terms: is a molecular_function
Child terms with annotated genes: glutathione-disulfide reductase (NADPH) activity (2); peroxidase activity (41); superoxide dismutase activity (4); thioredoxin-disulfide reductase (NADPH) activity (5); sulfiredoxin activity (2); glutathione dehydrogenase (ascorbate) activity (4)
